GO term: oxidoreductase activity, acting on paired donors, with oxidation of a pair of donors resulting in the reduction of molecular oxygen to two molecules of water
Species: Candida albicans SC5314
Database: Gene Ontology annotations
Description: Catalysis of an oxidation-reduction (redox) reaction in which hydrogen or electrons are transferred from each of two donors, and molecular oxygen is reduced to two molecules of water.
Identifier: GO:0016717
Parent terms: is a oxidoreductase activity, acting on paired donors, with incorporation or reduction of molecular oxygen
Child terms with annotated genes: acyl-CoA desaturase activity (2); acyl-lipid Delta(12)-acetylenase activity (1); sphingolipid delta-4 desaturase activity (2); sterol desaturase activity (2)
Aspect: molecular function
Evidence codes: IBA biological aspect of ancestor; IEA electronic annotation

Genes annotated directly (2):
- FAD3 (Fad3p): enables, IEA
- SLD1 (Sld1p): enables, IBA

Further genes annotated to more specific terms (7):
- DES1 (Des1p)
- ERG3 (C-5 sterol desaturase)
- ERG5 (C-22 sterol desaturase)
- FAD2 (Fad2p)
- OLE1 (stearoyl-CoA 9-desaturase)
- OLE2 (Ole2p)
- SUR2 (sphingosine hydroxylase)
